# Interstitial progenitor cell, Fetal kidney

Organism: Mus musculus
Source: CellMarker 2.0
Tissue: Fetal kidney
Condition: normal

Marker genes (2):
- Foxd1 (forkhead box D1): experiment (PMID 30789893)
- Gdnf (glial cell line derived neurotrophic factor): experiment (PMID 30789893)

Papers: Single-cell transcriptomics reveals gene expression dynamics of human fetal kidney development. PLoS biology 2019 (PMID 30789893)
